Organism: Homo sapiens
Source: miEAA, miRPathDB GO Biological process mature

microRNAs (6):
- hsa-miR-128-1-5p
- hsa-miR-128-2-5p
- hsa-miR-125a-5p
- hsa-miR-184
- hsa-miR-376c-3p
- hsa-miR-206

microRNA set: skeletal muscle fiber development
